Organism: Sus scrofa
Source: Gene Ontology annotations
Aspect: biological process
Evidence codes: IBA biological aspect of ancestor; IEA electronic annotation

Genes annotated directly (1):
- LOC100626988 (nitric oxide-associated protein 1): involved in, IBA; IEA

Genes annotated directly: involved in, IEA (4):
- TFB1M (transcription factor B1, mitochondrial)
- METTL15 (methyltransferase like 15)
- METTL17 (methyltransferase like 17)
- ERAL1 (Era like 12S mitochondrial rRNA chaperone 1)

GO term: mitochondrial small ribosomal subunit assembly
The aggregation, arrangement and bonding together of a set of components to form a mitochondrial small ribosomal subunit.
Identifier: GO:0180026
Parent terms: is a ribosomal small subunit assembly; part of mitochondrial ribosome assembly
